# trimethyllysine dioxygenase activity

Organism: Gallus gallus
Source: Gene Ontology annotations
Aspect: molecular function
Evidence codes: IEA electronic annotation; ISS sequence or structural similarity

Catalysis of the reaction: 2-oxoglutarate + N(6),N(6),N(6)-trimethyl-L-lysine + O2 = 3-hydroxy-N(6),N(6),N(6)-trimethyl-L-lysine + CO2 + succinate.

Genes annotated directly (1):
- TMLHE (trimethyllysine hydroxylase, epsilon): enables, IEA; ISS

Identifier: GO:0050353
Parent terms: is a 2-oxoglutarate-dependent dioxygenase activity
